Organism: Mus musculus
Source: miEAA, GO Annotations indirect mature

microRNAs (14):
mmu-miR-297a-5p mmu-miR-340-5p mmu-miR-30e-5p mmu-miR-155-5p mmu-miR-31-5p mmu-miR-181a-5p mmu-miR-133a-3p mmu-miR-124-3p mmu-miR-9-5p mmu-miR-204-5p mmu-miR-5101 mmu-miR-136-5p mmu-miR-7b-5p mmu-miR-15a-5p

microRNA set: cleavage furrow formation (GO:0036089)
